Organism: Mus musculus
Source: miEAA, GO Annotations indirect mature

microRNAs (96):
- mmu-let-7b-5p
- mmu-let-7e-5p
- mmu-miR-101a-3p
- mmu-miR-101b-3p
- mmu-miR-105
- mmu-miR-106a-5p
- mmu-miR-107-3p
- mmu-miR-10a-5p
- mmu-miR-10b-5p
- mmu-miR-1192
- mmu-miR-1199-5p
- mmu-miR-124-3p
- mmu-miR-1251-5p
- mmu-miR-126a-3p
- mmu-miR-129-5p
- mmu-miR-136-5p
- mmu-miR-144-3p
- mmu-miR-146a-5p
- mmu-miR-149-5p
- mmu-miR-150-5p
- mmu-miR-15a-5p
- mmu-miR-16-5p
- mmu-miR-17-3p
- mmu-miR-17-5p
- mmu-miR-181a-5p
- mmu-miR-182-5p
- mmu-miR-1843b-5p
- mmu-miR-185-5p
- mmu-miR-1897-5p
- mmu-miR-1927
- mmu-miR-1943-5p
- mmu-miR-1952
- mmu-miR-199a-5p
- mmu-miR-19b-3p
- mmu-miR-1a-3p
- mmu-miR-1b-3p
- mmu-miR-200a-3p
- mmu-miR-200b-3p
- mmu-miR-200c-3p
- mmu-miR-206-3p
- mmu-miR-20a-5p
- mmu-miR-20b-5p
- mmu-miR-210-3p
- mmu-miR-222-3p
- mmu-miR-223-3p
- mmu-miR-24-3p
- mmu-miR-26a-5p
- mmu-miR-290a-3p
- mmu-miR-292a-3p
- mmu-miR-297a-5p
- mmu-miR-298-5p
- mmu-miR-29a-3p
- mmu-miR-29b-3p
- mmu-miR-302a-3p
- mmu-miR-3057-5p
- mmu-miR-3086-3p
- mmu-miR-3095-3p
- mmu-miR-31-5p
- mmu-miR-324-3p
- mmu-miR-329-3p
- mmu-miR-339-5p
- mmu-miR-340-5p
- mmu-miR-343
- mmu-miR-344f-3p
- mmu-miR-3473a
- mmu-miR-3473c
- mmu-miR-3572-3p
- mmu-miR-362-3p
- mmu-miR-375-3p
- mmu-miR-381-3p
- mmu-miR-425-5p
- mmu-miR-429-3p
- mmu-miR-431-5p
- mmu-miR-466f-3p
- mmu-miR-466i-3p
- mmu-miR-467a-5p
- mmu-miR-495-3p
- mmu-miR-499-5p
- mmu-miR-5101
- mmu-miR-539-3p
- mmu-miR-541-5p
- mmu-miR-665-3p
- mmu-miR-669b-5p
- mmu-miR-669e-5p
- mmu-miR-690
- mmu-miR-694
- mmu-miR-698-3p
- mmu-miR-706
- mmu-miR-709
- mmu-miR-758-3p
- mmu-miR-7b-5p
- mmu-miR-876-5p
- mmu-miR-881-3p
- mmu-miR-882
- mmu-miR-9-5p
- mmu-miR-93-5p

microRNA set: blood vessel morphogenesis (GO:0048514)
